# anal region

Organism: Caenorhabditis elegans
Source: WormBase anatomy annotations

body region surrounding the anus.

Genes expressed here (4):
- mig-14 (Protein wntless homolog): WBPaper00045530
- flp-6 (QQDSEVEREMM): WBPaper00060815
- zmp-2 (Matrix metalloproteinase-B): WBPaper00036427
- cpn-3 (Calponin-homology (CH) domain-containing protein): WBPaper00038444

Genes expressed here: WBPaper00041419 (38):
- nhr-275 (Nuclear Hormone Receptor family)
- C29A12.1 (uncharacterized protein)
- elt-1 (GATA-type domain-containing protein;Transcription factor elt-1)
- egl-27 (Egg-laying defective protein 27;GATA-type domain-containing protein)
- elt-2 (Transcription factor elt-2)
- lin-15B (Protein lin-15B)
- mep-1 (MOG interacting and ectopic P-granules protein 1)
- gmeb-1 (SAND domain-containing protein)
- let-418 (Protein let-418)
- aly-2 (Chromatin target of PRMT1 protein C-terminal domain-containing protein)
- dpl-1 (Transcription factor dpl-1)
- ceh-14 (LIM/homeobox protein ceh-14)
- sma-9 (Transcription factor sma-9)
- ham-1 (Stork-head box protein ham-1)
- ceh-38 (Homeobox protein ceh-38;One cut domain family member)
- tsct-1 (Protein tsct-1)
- lsy-2 (Zinc finger protein lsy-2)
- fax-1 (Nuclear hormone receptor family member fax-1)
- mml-1 (BHLH domain-containing protein;Protein WBSCR14 homolog)
- mef-2 (MEF2 transcription factor homolog)
- nhr-237 (NR LBD domain-containing protein)
- W03F9.2 (C2H2-type domain-containing protein)
- egl-5 (Homeobox protein egl-5)
- tlp-1 (Zinc finger protein tlp-1)
- aha-1 (Aryl hydrocarbon receptor nuclear translocator homolog)
- sea-2 (Signal element on autosome protein 2)
- alr-1 (Homeobox ARX homolog alr-1)
- nhr-245 (Nuclear receptor domain-containing protein)
- sem-4 (Spalt-like protein sem-4)
- pha-4 (Defective pharyngeal development protein 4)
- mab-5 (Homeobox protein mab-5)
- ztf-7 (Zinc finger protein ztf-7)
- pag-3 (Zinc finger protein GFI1 homolog pag-3)
- tbx-2 (T-box protein 2)
- F37B4.10 (C2H2-type domain-containing protein)
- unc-120 (Serum response factor homolog)
- F16B12.6 (DUF7747 domain-containing protein)
- ceh-82 (Homeobox domain-containing protein)

Identifier: WBbt:0006919
Parent terms: is a body region
